Structure: embryonic/larval CNS perineurial glial cell
Species: Drosophila melanogaster
Database: Alliance of Genome Resources curated wild-type expression
Description: Glial cell of the perineurial glial sheath in the embryonic/larval CNS.
Identifier: FBbt:00100510
Parent terms: is a CNS perineurial glial cell; is a embryonic/larval lateral glial cell; is a embryonic/larval perineurial glial cell; part of larval central nervous system

Genes expressed here (13):
- Ald1 (Aldolase 1): (larval stage, in situ reporter) PMID:26235423
- apt (apontic): (third instar larval stage, immunohistochemistry) PMID:30002129
- Bsg (Basigin): (third instar larval stage, in situ reporter) PMID:25065772; (third instar larval stage, in situ reporter) PMID:29487331
- daw (dawdle): (third instar larval stage, in situ reporter) PMID:29487331
- Dg (Dystroglycan): (embryonic stage 17, immunohistochemistry) PMID:18820475
- dlp (dally-like): (third instar larval stage, immunohistochemistry) PMID:29487331
- how (held out wings): (embryonic stage 16, immunohistochemistry) PMID:18984040
- Ilp2 (Insulin-like peptide 2): (second instar larval stage, immunohistochemistry) PMID:21183078
- mir-8 (mir-8 stem loop): (larval stage, in situ reporter) PMID:24139822
- Nrx-IV (Neurexin IV): (first instar larval stage, in situ reporter) PMID:22215808
- PyK (Pyruvate kinase): (larval stage, in situ reporter) PMID:26235423
- svp (seven up): (third instar larval stage, immunohistochemistry) PMID:29487331
- Tret1-1 (Trehalose transporter 1-1): (third instar larval stage, immunohistochemistry) PMID:26235423; (third instar larval stage, in situ reporter) PMID:26235423
